Organism: Rattus norvegicus
Source: Gene Ontology annotations
Aspect: biological process
Evidence codes: ISO sequence orthology; ISS sequence or structural similarity

Genes annotated directly (2):
- Crhr1 (corticotropin releasing hormone receptor 1): involved in, ISS; ISO
- Pomc (proopiomelanocortin): acts upstream of or within, ISO

Further genes annotated to more specific terms (5):
Crh, Ecrg4, Nrg1, Tac1, Tspo

GO term: regulation of corticosterone secretion
Any process that modulates the frequency, rate or extent of corticosterone secretion.
Identifier: GO:2000852
Parent terms: is a regulation of glucocorticoid secretion
Regulates: regulates corticosterone secretion
Child terms with annotated genes: negative regulation of corticosterone secretion (2); positive regulation of corticosterone secretion (3)
